Organism: Mus musculus
Source: miEAA, GO Annotations indirect mature

microRNAs (3):
mmu-miR-124-3p mmu-miR-1264-3p mmu-miR-181a-5p

microRNA set: endodermal cell fate determination (GO:0007493)
